# microvillus membrane

Organism: Mus musculus
Source: Gene Ontology annotations
Aspect: cellular component
Evidence codes: IBA biological aspect of ancestor; IDA direct assay; IEA electronic annotation; ISO sequence orthology; ISS sequence or structural similarity

The portion of the plasma membrane surrounding a microvillus.

Genes annotated directly (10):
- Slc26a2 (solute carrier family 26 (sulfate transporter), member 2): located in, ISO; IEA
- Podxl (podocalyxin-like): is active in, IBA | located in, IDA PMID:17311105
- Mttp (microsomal triglyceride transfer protein): located in, ISO; IEA
- Cd24a (CD24a antigen): located in, IDA (part of ependymal cell) PMID:11978835
- Amn (amnionless): is active in, IEA
- Cubn (cubilin): is active in, IDA (part of enterocyte; part of ileum) PMID:14321840; IEA
- Amn1 (antagonist of mitotic exit network 1): is active in, IDA (part of enterocyte; part of ileum) PMID:14321840; ISO
- Nherf1 (NHERF family PDZ scaffold protein 1): located in, ISS; ISO
- Ceacam20 (CEA cell adhesion molecule 20): located in, IDA PMID:25908210; IDA PMID:26195794; IEA
- Ctnnb1 (catenin beta 1): located in, IDA (part of gut endothelial cell; part of gut) PMID:16439479

Genes annotated directly: located in, ISS; IEA; ISO (4):
- Cdhr2 (cadherin-related family member 2)
- Cdhr5 (cadherin-related family member 5)
- Pdpn (podoplanin)
- Slc38a4 (solute carrier family 38, member 4)

Genes annotated directly: located in, IEA (9):
- Ceacam1 (CEA cell adhesion molecule 1)
- Dpep1 (dipeptidase 1)
- Prom1 (prominin 1)
- Prom2 (prominin 2)
- Muc20 (mucin 20)
- Ca9 (carbonic anhydrase 9)
- Msn (moesin)
- Slc7a11 (solute carrier family 7 (cationic amino acid transporter, y+ system), member 11)
- Ptprh (protein tyrosine phosphatase receptor type H)

Genes annotated directly: located in, IEA; ISO (6):
Ezr, Itgav, Itgb3, Slc6a6, Slc7a5, Slc7a8

Genes annotated directly: located in, ISO (6):
Adcy6 Muc4 Pdzk1 Scarb1 Sis Slc34a2

Identifier: GO:0031528
Parent terms: is a cell projection membrane; part of microvillus
